Organism: Homo sapiens
Source: miEAA, miRPathDB WikiPathways mature

microRNAs (2):
- hsa-miR-223-3p
- hsa-miR-34a-5p

microRNA set: NAD+ metabolism
